Canine adenovirus 2: curated Gene Ontology annotations
Source: UniProt-GOA
Evidence codes: ISS sequence or structural similarity

host cell nucleus (cellular component, GO:0042025)
- P35981 (Early E1A protein): located in, ISS
